Organism: Caenorhabditis elegans
Source: WormEnrichr library GO Biological Process AutoRIF Predicted zscore
Set type: genes predicted for the term from their co-expression with genes already linked to it

Genes (200):
npr-10, Y50D7A.8, lab-2, tbc-8, Y39G10AR.9, mals-1, sacm-1L, rab-3, sqv-2, mrpl-19, dgtr-1, Y53F4B.12, M01B12.4, F39B2.5, rad-54.L, T13A10.2, R04D3.3, T28D6.5, Y82E9BR.19, pygl-1, cey-2, Y41D4B.1, egg-2, Y102A5C.5, spe-39,
F12A10.8, F10E7.6, sul-2, tdc-1, aipr-1, jip-1, spat-2, F58G1.2, ZC266.1, C03H5.6, cdc-48.1, gtbp-1, mig-22, simr-1, tex-2, ssr-2, egl-36, ida-1, pho-5, rab-6.1, W05F2.3, C16C8.4, Y47G6A.9, car-1, emb-30,
pup-2, pfn-1, ubc-20, C06A5.3, R10F2.5, pll-1, ceh-24, nanp-1, sre-44, lst-4, efr-3, ppk-2, crf-1, cpar-1, F35C11.5, trpp-5, memi-2, cab-1, cey-3, cpx-2, hrde-2, glr-3, mxl-1, cpn-1, wip-1,
arrd-17, mrps-18.C, unc-11, F55D12.5, lap-2, F09E5.8, egg-1, T01C3.3, clh-2, lin-45, mvk-1, F38C2.4, cah-6, D1005.6, M01E11.1, ztf-1, gfat-2, fbxa-152, ckr-1, F19C6.3, mfsd-6, cdka-1, vti-1, tkr-1, rml-1,
C36A4.4, memi-3, unc-108, hpo-40, egg-3, acs-13, dhs-17, unc-57, pghm-1, C35E7.6, gldi-5, mrpl-17, nrsn-1, egl-3, C04H5.7, flp-1, Y55F3BL.4, trmt-10C.1, cha-1, D2096.12, plin-1, unc-17, M151.4, btbd-10, arf-6,
glc-3, idi-1, mesp-1, ZK546.2, tag-52, nfx-1, F25G6.8, drn-1, rab-5, sqv-5, ubxn-6, R08D7.4, F14B6.2, C50E3.11, acs-4, itsn-1, W08F4.3, lin-23, metl-18, trp-2, prhg-1, gln-5, memi-1, fbxa-222, oma-2,
R144.6, daf-5, dmsr-6, puf-3, syx-18, ctns-1, tgn-38, jtr-1, ncx-4, puf-11, ehs-1, rimb-1, lip-1, egl-21, pkc-1, daz-1, Y54G2A.26, perm-1, lgc-46, rgs-6, sax-1, cyn-7, rskn-1, T24D1.3, sqv-1,
rab-35, F54D11.4, rft-2, K08E5.4, C27D9.1, W05H12.1, nhr-6, C25A11.10, C01F1.6, ptc-1, sel-5, hxk-1, daf-41, lin-41, M04F3.5, B0464.9, F54C9.7, par-5, chin-1, ubc-21, set-14, C14B1.2, wdr-5.3, Y32H12A.7, btb-19

Set: organelle transport along microtubule (GO:0072384)
